NONHSAG029874
Homo sapiens, miEAA, NPInter mature

microRNAs (10):
hsa-miR-130a-3p, hsa-miR-342-3p, hsa-miR-374b-3p, hsa-miR-23a-3p, hsa-miR-374a-3p, hsa-miR-23c, hsa-miR-23b-3p, hsa-miR-4262, hsa-miR-181b-3p, hsa-miR-543
